Gene set: PMC7772531-mmc1.xlsx-DOWN LGG - UP ACBRI371-Leishmaniasis
Species: Homo sapiens
Database: Enrichr library Rummagene signatures
Study: PMC7772531
Set type: gene sets mined from supplementary tables of open-access papers
Resource: https://rummagene.com/

Labelled up (17):
CYBA, CYBB, FCGR2A, FCGR3A, FCGR3B, FOS, IL1A, IL1B, IRAK4, ITGA4, ITGB2, MAPK13, PRKCB, PTGS2, PTPN6, TLR2, TLR4
